microRNA set: phospholipase activity (GO:0004620)
Species: Rattus norvegicus
Database: miEAA, GO Annotations indirect mature

microRNAs (1):
- rno-miR-138-5p
